ESE3 (AT5G25190) (part 1 of 2)
Arabidopsis thaliana, AGRIS AtRegNet

DAP-seq targets, PMID 27203113 (4268):
4CL1, 4CL2, 4CL3, 4CL5, 4CL8, 5PTASE13, AAE14, AAE3, AAE5, AAP1, AAP8, AAT, ABA1, ABCA2, ABCB1, ABCB11, ABCB12, ABCB20, ABCB21, ABCB28, ABCB29, ABCB6, ABCB9, ABCC14, ABCC4,
ABCC7, ABCF1, ABCG1, ABCG11, ABCG12, ABCG16, ABCG19, ABCG22, ABCG25, ABCG31, ABCG4, ABCG5, ABCG8, ABCI18, ABI4, ABI5, ABO3, ABO5, ABS2, ACA10, ACBP2, ACD1, ACD2, ACDO1, ACR3,
ACX2, ADC2, ADF5, ADK1, ADL6, ADR1-L1, ADS1, ADS2, ADT4, ADT5, ADT6, AFH1, AFH14, AFO, AFP1, AFP2, AFR, AGC1.7, AGC2-1, AGF1, AGG3, AGL31, AGL39, AGO10, AGO2,
AGO3, AGP1, AGP11, AGP17, AGP18, AGP23, AGP31, AGP4, AGP6, AGP7, AGT2, AGY1, AHG1, AHG2, AHL1, AHL19, AHL20, AHL22, AIF1, AIL5, AILP1, AIR12, AK-HSDH I, AK-HSDH II, AKINBETA1,
AKN2, AKRP, AlaAT1, ALE1, ALIS1, ALIS5, ALKBH2, alpha-ADR, ALPHA-VPE, ALS3, AME3, AMP1, AMR1, AMT1;1, AMT1;3, AMT2, AN, ANK1, ANL2, ANT1, AOC2, AOR, AOX2, AP2, AP4.3A,
APE2, APEM9, APK4, APL, APRR2, APS1, APS3, APS4, APTX, APX3, APY1, APY2, AR401, ARA12, ARA4, ARC5, ARC6, ARF10, ARF6, ARFC1, ARGOS, ARI8, ARIA, ARK3, ARL1,
ARO2, ARP6, ARR3, ARR4, AS2, ASA2, ASG1, ASG3, ASHR2, ASIL1, ASIL2, ASPG1, AST91, AT-HSFA5, AT-HSFB2B, At17.1, AT1G01180, AT1G01250, AT1G01300, AT1G01350, AT1G01453, AT1G01500, AT1G01540, AT1G01810, AT1G01930,
AT1G01980, AT1G01990, AT1G02060, AT1G02110, AT1G02160, AT1G02180, AT1G02370, AT1G02391, AT1G02405, AT1G02460, AT1G02550, AT1G02650, AT1G02660, AT1G02700, AT1G02710, AT1G02740, AT1G02810, AT1G02813, AT1G02890, AT1G02960, AT1G03050, AT1G03070, AT1G03140, AT1G03220, AT1G03260,
AT1G03320, AT1G03440, AT1G03730, AT1G03830, AT1G04000, AT1G04140, AT1G04200, AT1G04330, AT1G04360, AT1G04420, AT1G04445, AT1G04480, AT1G04590, AT1G04660, AT1G04800, AT1G04930, AT1G05020, AT1G05060, AT1G05070, AT1G05135, AT1G05210, AT1G05270, AT1G05291, AT1G05370, AT1G05380,
AT1G05870, AT1G06000, AT1G06002, AT1G06020, AT1G06030, AT1G06510, AT1G06630, AT1G06880, AT1G06980, AT1G06990, AT1G07020, AT1G07030, AT1G07135, AT1G07200, AT1G07280, AT1G07728, AT1G07970, AT1G08170, AT1G08180, AT1G08210, AT1G08280, AT1G08315, AT1G08340, AT1G08390, AT1G08410,
AT1G08845, AT1G09010, AT1G09176, AT1G09250, AT1G09390, AT1G09520, AT1G09580, AT1G09750, AT1G10020, AT1G10140, AT1G10320, AT1G10350, AT1G10580, AT1G10640, AT1G10690, AT1G10770, AT1G10850, AT1G10880, AT1G10990, AT1G11040, AT1G11070, AT1G11125, AT1G11210, AT1G11220, AT1G11265,
AT1G11280, AT1G11360, AT1G11380, AT1G11540, AT1G11560, AT1G11670, AT1G11700, AT1G11740, AT1G11770, AT1G11850, AT1G11930, AT1G11940, AT1G12020, AT1G12030, AT1G12050, AT1G12230, AT1G12320, AT1G12330, AT1G12380, AT1G12470, AT1G12500, AT1G12570, AT1G12800, AT1G12810, AT1G12850,
AT1G12990, AT1G13380, AT1G13609, AT1G13670, AT1G13820, AT1G14040, AT1G14230, AT1G14345, AT1G14430, AT1G14490, AT1G14710, AT1G14730, AT1G14780, AT1G14890, AT1G14970, AT1G15002, AT1G15060, AT1G15125, AT1G15140, AT1G15400, AT1G15710, AT1G15800, AT1G15825, AT1G15830, AT1G15840,
AT1G15900, AT1G16080, AT1G16310, AT1G16445, AT1G16510, AT1G16550, AT1G16850, AT1G17160, AT1G17430, AT1G17520, AT1G17620, AT1G17640, AT1G17744, AT1G17970, AT1G18180, AT1G18210, AT1G18280, AT1G18360, AT1G18540, AT1G18560, AT1G18680, AT1G18910, AT1G19020, AT1G19110, AT1G19170,
AT1G19190, AT1G19210, AT1G19230, AT1G19320, AT1G19380, AT1G19480, AT1G19490, AT1G19620, AT1G19680, AT1G19960, AT1G20030, AT1G20110, AT1G20130, AT1G20290, AT1G20310, AT1G20370, AT1G20490, AT1G20500, AT1G20530, AT1G20550, AT1G20670, AT1G20970, AT1G20990, AT1G21010, AT1G21070,
AT1G21350, AT1G21440, AT1G21528, AT1G21540, AT1G21580, AT1G21670, AT1G21680, AT1G22030, AT1G22110, AT1G22160, AT1G22190, AT1G22230, AT1G22350, AT1G22403, AT1G22410, AT1G22420, AT1G22460, AT1G22480, AT1G22540, AT1G22600, AT1G22610, AT1G22700, AT1G22882, AT1G22885, AT1G23040,
AT1G23052, AT1G23170, AT1G23201, AT1G23300, AT1G23390, AT1G23660, AT1G24140, AT1G24290, AT1G24310, AT1G24485, AT1G24530, AT1G24610, AT1G25300, AT1G25320, AT1G25370, AT1G25400, AT1G25510, AT1G25530, AT1G25570, AT1G26090, AT1G26160, AT1G26250, AT1G26450, AT1G26460, AT1G26660,
AT1G27050, AT1G27090, AT1G27100, AT1G27120, AT1G27150, AT1G27210, AT1G27590, AT1G27670, AT1G27710, AT1G27880, AT1G27930, AT1G27990, AT1G28390, AT1G28395, AT1G28600, AT1G28630, AT1G28680, AT1G29041, AT1G29090, AT1G29160, AT1G29195, AT1G29290, AT1G29380, AT1G29470, AT1G29660,
AT1G29790, AT1G29980, AT1G30130, AT1G30260, AT1G30280, AT1G30475, AT1G30540, AT1G30590, AT1G30700, AT1G30720, AT1G30730, AT1G30740, AT1G30760, AT1G30780, AT1G30795, AT1G30800, AT1G30820, AT1G30860, AT1G30935, AT1G31150, AT1G31175, AT1G31240, AT1G31310, AT1G31450, AT1G31550,
AT1G31750, AT1G31790, AT1G32172, AT1G32190, AT1G32290, AT1G32360, AT1G32530, AT1G32570, AT1G32690, AT1G32740, AT1G32760, AT1G32780, AT1G32860, AT1G32920, AT1G32975, AT1G33110, AT1G33250, AT1G33290, AT1G33330, AT1G33420, AT1G33860, AT1G34150, AT1G34200, AT1G34315, AT1G34418,
AT1G34575, AT1G34580, AT1G34590, AT1G34630, AT1G35200, AT1G35420, AT1G35430, AT1G35516, AT1G35560, AT1G35780, AT1G36395, AT1G36940, AT1G36980, AT1G37036, AT1G42480, AT1G43245, AT1G43580, AT1G43810, AT1G43900, AT1G44180, AT1G44191, AT1G44414, AT1G44820, AT1G44990, AT1G45230,
AT1G45760, AT1G47271, AT1G47280, AT1G47310, AT1G47380, AT1G47530, AT1G47610, AT1G47655, AT1G47900, AT1G48280, AT1G48570, AT1G48580, AT1G48610, AT1G48750, AT1G48960, AT1G49000, AT1G49260, AT1G49330, AT1G49450, AT1G49490, AT1G49580, AT1G49650, AT1G49740, AT1G49750, AT1G49900,
AT1G50040, AT1G50270, AT1G50380, AT1G50450, AT1G50659, AT1G51310, AT1G51350, AT1G51370, AT1G51380, AT1G51430, AT1G51540, AT1G51580, AT1G51910, AT1G51990, AT1G52050, AT1G52087, AT1G52140, AT1G52200, AT1G52320, AT1G52342, AT1G52510, AT1G52750, AT1G52770, AT1G53163, AT1G53260,
AT1G53290, AT1G53600, AT1G53610, AT1G53620, AT1G53625, AT1G53635, AT1G53645, AT1G53785, AT1G54095, AT1G54200, AT1G54215, AT1G54500, AT1G54930, AT1G55000, AT1G55160, AT1G55365, AT1G55770, AT1G55890, AT1G56190, AT1G56210, AT1G56500, AT1G56520, AT1G56612, AT1G57630, AT1G58150,
AT1G59710, AT1G59725, AT1G59850, AT1G59910, AT1G59970, AT1G60060, AT1G60200, AT1G60380, AT1G60750, AT1G61080, AT1G61260, AT1G61730, AT1G61740, AT1G61770, AT1G61850, AT1G61920, AT1G61930, AT1G62050, AT1G62240, AT1G62301, AT1G62333, AT1G62422, AT1G62450, AT1G62500, AT1G62520,
AT1G62790, AT1G62970, AT1G62981, AT1G63040, AT1G63240, AT1G63300, AT1G63470, AT1G63480, AT1G63550, AT1G63820, AT1G63830, AT1G63850, AT1G63980, AT1G64380, AT1G64430, AT1G64450, AT1G64500, AT1G64530, AT1G64710, AT1G65030, AT1G65070, AT1G65080, AT1G65230, AT1G65385, AT1G65570,
AT1G65710, AT1G65950, AT1G66130, AT1G66190, AT1G66480, AT1G66540, AT1G66810, AT1G66820, AT1G66890, AT1G66900, AT1G67035, AT1G67340, AT1G67365, AT1G67460, AT1G67570, AT1G67590, AT1G67700, AT1G67750, AT1G67792, AT1G67860, AT1G67865, AT1G67890, AT1G67930, AT1G68200, AT1G68340,
AT1G68390, AT1G68400, AT1G68440, AT1G68470, AT1G68500, AT1G68570, AT1G68670, AT1G68710, AT1G68945, AT1G69485, AT1G69587, AT1G69900, AT1G69910, AT1G69950, AT1G70150, AT1G70220, AT1G70420, AT1G70590, AT1G70620, AT1G70750, AT1G70990, AT1G71170, AT1G71280, AT1G71350, AT1G71370,
AT1G71410, AT1G71430, AT1G71500, AT1G71520, AT1G71530, AT1G71691, AT1G71710, AT1G71730, AT1G71780, AT1G71850, AT1G71900, AT1G71970, AT1G72010, AT1G72030, AT1G72100, AT1G72125, AT1G72160, AT1G72170, AT1G72180, AT1G72210, AT1G72270, AT1G72340, AT1G72460, AT1G72500, AT1G72530,
AT1G72600, AT1G72790, AT1G72800, AT1G72810, AT1G73320, AT1G73480, AT1G73550, AT1G73620, AT1G73655, AT1G73710, AT1G73740, AT1G73750, AT1G73885, AT1G74060, AT1G74240, AT1G74300, AT1G74330, AT1G74370, AT1G74630, AT1G74730, AT1G74770, AT1G74780, AT1G74860, AT1G75000, AT1G75050,
AT1G75360, AT1G75550, AT1G75610, AT1G75640, AT1G75710, AT1G75800, AT1G75880, AT1G75890, AT1G75960, AT1G75970, AT1G76070, AT1G76170, AT1G76210, AT1G76250, AT1G76270, AT1G76360, AT1G76380, AT1G76590, AT1G76630, AT1G76670, AT1G76820, AT1G76878, AT1G76880, AT1G76965, AT1G77122,
AT1G77200, AT1G77260, AT1G77400, AT1G77680, AT1G77730, AT1G77790, AT1G77855, AT1G77940, AT1G78020, AT1G78110, AT1G78150, AT1G78210, AT1G78265, AT1G78310, AT1G78410, AT1G78450, AT1G78620, AT1G78780, AT1G78910, AT1G78995, AT1G79070, AT1G79160, AT1G79245, AT1G79420, AT1G79630,
AT1G79915, AT1G80030, AT1G80120, AT1G80130, AT1G80180, AT1G80325, AT1G80510, AT1G80580, AT1G80610, AT1G80850, AT2G01023, AT2G01080, AT2G01330, AT2G01410, AT2G01480, AT2G01610, AT2G01680, AT2G01755, AT2G01920, AT2G02061, AT2G02170, AT2G02370, AT2G02410, AT2G02515, AT2G02570,
AT2G02970, AT2G03240, AT2G03250, AT2G03410, AT2G03505, AT2G03550, AT2G03740, AT2G04090, AT2G04100, AT2G04190, AT2G04235, AT2G04378, AT2G04790, AT2G05580, AT2G05753, AT2G05790, AT2G05810, AT2G05812, AT2G05920, AT2G09800, AT2G10950, AT2G11890, AT2G12462, AT2G12646, AT2G13422,
AT2G13440, AT2G13660, AT2G14200, AT2G14520, AT2G14860, AT2G15300, AT2G15440, AT2G15580, AT2G15630, AT2G15690, AT2G15695, AT2G15880, AT2G15980, AT2G16190, AT2G16510, AT2G16760, AT2G16800, AT2G16890, AT2G17020, AT2G17110, AT2G17530, AT2G17705, AT2G17860, AT2G17920, AT2G17930,
AT2G18115, AT2G18245, AT2G18520, AT2G18580, AT2G18620, AT2G18670, AT2G18820, AT2G18840, AT2G18900, AT2G18910, AT2G18917, AT2G19120, AT2G19410, AT2G19572, AT2G19780, AT2G20030, AT2G20050, AT2G20060, AT2G20100, AT2G20110, AT2G20330, AT2G20350, AT2G20560, AT2G20760, AT2G20780,
AT2G20820, AT2G20920, AT2G20950, AT2G21100, AT2G21130, AT2G21180, AT2G21195, AT2G21230, AT2G21235, AT2G21290, AT2G21780, AT2G21990, AT2G22270, AT2G22530, AT2G22590, AT2G22600, AT2G22660, AT2G22760, AT2G22900, AT2G23060, AT2G23100, AT2G23120, AT2G23390, AT2G23450, AT2G23672,
AT2G23690, AT2G23790, AT2G24060, AT2G24330, AT2G24420, AT2G24550, AT2G24560, AT2G24580, AT2G24945, AT2G25130, AT2G25200, AT2G25250, AT2G25430, AT2G25560, AT2G25625, AT2G25760, AT2G25770, AT2G25790, AT2G25800, AT2G26390, AT2G27080, AT2G27130, AT2G27180, AT2G27260, AT2G27310,
AT2G27390, AT2G27560, AT2G27580, AT2G27680, AT2G27830, AT2G27935, AT2G28080, AT2G28120, AT2G28140, AT2G28390, AT2G28400, AT2G28426, AT2G28440, AT2G28570, AT2G28600, AT2G28710, AT2G28780, AT2G28810, AT2G28920, AT2G29660, AT2G29670, AT2G29970, AT2G30150, AT2G30230, AT2G30300,
AT2G30320, AT2G30505, AT2G30550, AT2G30560, AT2G30960, AT2G31018, AT2G31210, AT2G31240, AT2G31410, AT2G31585, AT2G31590, AT2G31670, AT2G31990, AT2G32000, AT2G32040, AT2G32150, AT2G32190, AT2G32200, AT2G32210, AT2G32240, AT2G32350, AT2G32415, AT2G32560, AT2G32600, AT2G32710,
AT2G32790, AT2G33000, AT2G33160, AT2G33180, AT2G33250, AT2G33320, AT2G33520, AT2G33550, AT2G33830, AT2G33845, AT2G33847, AT2G34080, AT2G34140, AT2G34510, AT2G34540, AT2G34610, AT2G34740, AT2G34810, AT2G34970, AT2G34985, AT2G35260, AT2G35390, AT2G35430, AT2G35540, AT2G35640,
AT2G35859, AT2G35900, AT2G35920, AT2G35945, AT2G36030, AT2G36090, AT2G36210, AT2G36220, AT2G36240, AT2G36320, AT2G36571, AT2G36950, AT2G36970, AT2G37000, AT2G37020, AT2G37100, AT2G37110, AT2G37310, AT2G37370, AT2G37530, AT2G37580, AT2G37660, AT2G37670, AT2G37730, AT2G37830,
AT2G37880, AT2G37950, AT2G37960, AT2G37980, AT2G38070, AT2G38090, AT2G38330, AT2G38500, AT2G38520, AT2G38695, AT2G38730, AT2G39020, AT2G39300, AT2G39415, AT2G39430, AT2G39630, AT2G39750, AT2G39975, AT2G39980, AT2G40020, AT2G40085, AT2G40116, AT2G40130, AT2G40200, AT2G40230,
AT2G40240, AT2G40400, AT2G40640, AT2G40760, AT2G40765, AT2G41130, AT2G41178, AT2G41225, AT2G41231, AT2G41410, AT2G41710, AT2G41750, AT2G41770, AT2G41870, AT2G41905, AT2G41990, AT2G42040, AT2G42150, AT2G42300, AT2G42320, AT2G42450, AT2G42485, AT2G42550, AT2G42760, AT2G42770,
AT2G42990, AT2G43110, AT2G43140, AT2G43150, AT2G43235, AT2G43540, AT2G43580, AT2G43800, AT2G44130, AT2G44230, AT2G44255, AT2G44530, AT2G44578, AT2G44600, AT2G44630, AT2G44660, AT2G44710, AT2G44730, AT2G44735, AT2G44870, AT2G44925, AT2G44940, AT2G45040, AT2G45060, AT2G45315,
AT2G45590, AT2G45600, AT2G45610, AT2G45620, AT2G45630, AT2G45685, AT2G45750, AT2G46160, AT2G46170, AT2G46300, AT2G46490, AT2G46630, AT2G46662, AT2G46735, AT2G46915, AT2G46940, AT2G47120, AT2G47150, AT2G47250, AT2G47310, AT2G47330, AT2G47370, AT2G47440, AT2G47480, AT2G47560,
AT2G47680, AT2G47844, AT2G47870, AT2G47960, AT2G47970, AT2G48030, AT2G48075, AT2G48080, AT2G48160, AT3G01085, AT3G01142, AT3G01323, AT3G01360, AT3G01400, AT3G01430, AT3G01450, AT3G01490, AT3G01513, AT3G01516, AT3G01560, AT3G01630, AT3G01690, AT3G01705, AT3G01730, AT3G01750,
AT3G01820, AT3G01850, AT3G01920, AT3G02030, AT3G02100, AT3G02280, AT3G02420, AT3G02640, AT3G02650, AT3G02740, AT3G02840, AT3G02880, AT3G02910, AT3G03000, AT3G03160, AT3G03180, AT3G03230, AT3G03240, AT3G03270, AT3G03280, AT3G03410, AT3G03440, AT3G03550, AT3G03680, AT3G03890,
AT3G03920, AT3G04010, AT3G04040, AT3G04050, AT3G04140, AT3G04350, AT3G04360, AT3G04500, AT3G04550, AT3G04590, AT3G04600, AT3G04640, AT3G04715, AT3G04890, AT3G04930, AT3G05100, AT3G05220, AT3G05410, AT3G05470, AT3G05545, AT3G05570, AT3G05937, AT3G06130, AT3G06200, AT3G06240,
AT3G06410, AT3G06440, AT3G06460, AT3G06470, AT3G06520, AT3G06590, AT3G06620, AT3G06750, AT3G06770, AT3G06780, AT3G06840, AT3G06890, AT3G06980, AT3G07120, AT3G07195, AT3G07210, AT3G07310, AT3G07320, AT3G07340, AT3G07350, AT3G07440, AT3G07510, AT3G07540, AT3G07565, AT3G07570,
AT3G07830, AT3G07910, AT3G08630, AT3G08640, AT3G08670, AT3G08920, AT3G08960, AT3G09000, AT3G09030, AT3G09060, AT3G09180, AT3G09320, AT3G09430, AT3G09470, AT3G09505, AT3G09540, AT3G09570, AT3G09580, AT3G09630, AT3G09750, AT3G09850, AT3G09890, AT3G09915, AT3G10030, AT3G10040,
AT3G10190, AT3G10300, AT3G10530, AT3G10680, AT3G10720, AT3G10760, AT3G10820, AT3G10986, AT3G11100, AT3G11110, AT3G11150, AT3G11385, AT3G11420, AT3G11580, AT3G11591, AT3G11640, AT3G11690, AT3G11930, AT3G11964, AT3G12050, AT3G12350, AT3G12370, AT3G12420, AT3G12440, AT3G12470,
AT3G12970, AT3G13140, AT3G13160, AT3G13175, AT3G13229, AT3G13440, AT3G13500, AT3G13510, AT3G13700, AT3G13740, AT3G13760, AT3G13780, AT3G13800, AT3G13820, AT3G13965, AT3G13980, AT3G14067, AT3G14240, AT3G14320, AT3G14480, AT3G15110, AT3G15200, AT3G15250, AT3G15300, AT3G15310,
AT3G15520, AT3G15530, AT3G15640, AT3G15680, AT3G15700, AT3G15780, AT3G15800, AT3G15830, AT3G15920, AT3G15940, AT3G16280, AT3G16300, AT3G16330, AT3G16350, AT3G16510, AT3G16760, AT3G17030, AT3G17050, AT3G17100, AT3G17110, AT3G17152, AT3G17460, AT3G17626, AT3G17830, AT3G17950,
AT3G18050, AT3G18145, AT3G18170, AT3G18230, AT3G18235, AT3G18250, AT3G18310, AT3G18360, AT3G18535, AT3G18560, AT3G18570, AT3G18930, AT3G18950, AT3G19010, AT3G19020, AT3G19030, AT3G19070, AT3G19100, AT3G19120, AT3G19274, AT3G19320, AT3G19430, AT3G19440, AT3G19508, AT3G19550,
AT3G19680, AT3G19690, AT3G19895, AT3G19910, AT3G19920, AT3G19970, AT3G19990, AT3G20015, AT3G20170, AT3G20350, AT3G20390, AT3G20640, AT3G20820, AT3G20975, AT3G21100, AT3G21215, AT3G21290, AT3G21300, AT3G21352, AT3G21660, AT3G21755, AT3G21781, AT3G21790, AT3G21900, AT3G21965,
AT3G21970, AT3G22070, AT3G22072, AT3G22100, AT3G22160, AT3G22230, AT3G22410, AT3G22440, AT3G22490, AT3G22550, AT3G22560, AT3G22800, AT3G22968, AT3G22970, AT3G23170, AT3G23245, AT3G23450, AT3G23460, AT3G23750, AT3G23940, AT3G24040, AT3G24070, AT3G24250, AT3G24480, AT3G24530,
AT3G24600, AT3G24780, AT3G24860, AT3G25030, AT3G25060, AT3G25210, AT3G25240, AT3G25430, AT3G25573, AT3G25577, AT3G25590, AT3G25600, AT3G25640, AT3G25700, AT3G25716, AT3G25790, AT3G25805, AT3G25870, AT3G25950, AT3G26010, AT3G26080, AT3G26110, AT3G26130, AT3G26147, AT3G26440,
AT3G26510, AT3G26580, AT3G26590, AT3G26610, AT3G26700, AT3G26770, AT3G26775, AT3G26950, AT3G27027, AT3G27130, AT3G27250, AT3G27270, AT3G27320, AT3G27330, AT3G27416, AT3G27640, AT3G27880, AT3G28200, AT3G28220, AT3G28270, AT3G28330, AT3G28580, AT3G28590, AT3G28695, AT3G28700,
AT3G28720, AT3G28950, AT3G29300, AT3G29310, AT3G29330, AT3G29636, AT3G29644, AT3G29776, AT3G30380, AT3G31068, AT3G33058, AT3G33103, AT3G41761, AT3G41979, AT3G42150, AT3G42660, AT3G42950, AT3G43110, AT3G43270, AT3G43430, AT3G43520, AT3G43583, AT3G43690, AT3G44140, AT3G44150,
AT3G44220, AT3G44326, AT3G44400, AT3G44610, AT3G44740, AT3G44755, AT3G44830, AT3G44950, AT3G45230, AT3G45540, AT3G45740, AT3G45770, AT3G46080, AT3G46110, AT3G46250, AT3G46280, AT3G46360, AT3G46570, AT3G46850, AT3G46990, AT3G47010, AT3G47341, AT3G47550, AT3G47670, AT3G47830,
AT3G47910, AT3G48070, AT3G48120, AT3G48240, AT3G48460, AT3G48510, AT3G48550, AT3G48600, AT3G48800, AT3G48950, AT3G49060, AT3G49162, AT3G49200, AT3G49220, AT3G49270, AT3G49300, AT3G49370, AT3G49490, AT3G49560, AT3G49640, AT3G49645, AT3G49710, AT3G49820, AT3G49890, AT3G49900,
AT3G49950, AT3G50130, AT3G50140, AT3G50230, AT3G50340, AT3G50390, AT3G50400, AT3G50420, AT3G50580, AT3G50685, AT3G50790, AT3G50800, AT3G50835, AT3G51010, AT3G51120, AT3G51250, AT3G51290, AT3G51560, AT3G51620, AT3G51670, AT3G51720, AT3G51870, AT3G51990, AT3G52060, AT3G52105,
AT3G52390, AT3G52440, AT3G52460, AT3G52470, AT3G52480, AT3G52500, AT3G52605, AT3G52610, AT3G52710, AT3G52730, AT3G52760, AT3G52800, AT3G52860, AT3G52870, AT3G52960, AT3G53040, AT3G53380, AT3G53560, AT3G53730, AT3G53840, AT3G53930, AT3G53940, AT3G53950, AT3G54040, AT3G54130,
AT3G54200, AT3G54270, AT3G54290, AT3G54390, AT3G54450, AT3G54510, AT3G54630, AT3G54925, AT3G54940, AT3G55390, AT3G55420, AT3G55430, AT3G55580, AT3G55690, AT3G55700, AT3G55720, AT3G55780, AT3G55840, AT3G56030, AT3G56130, AT3G56140, AT3G56280, AT3G56360, AT3G56770, AT3G56810,
AT3G56830, AT3G56880, AT3G57070, AT3G57100, AT3G57120, AT3G57210, AT3G57470, AT3G57490, AT3G57500, AT3G57540, AT3G57780, AT3G57800, AT3G57830, AT3G57890, AT3G57980, AT3G57990, AT3G58110, AT3G58140, AT3G58470, AT3G58630, AT3G58660, AT3G58760, AT3G59068, AT3G59300, AT3G59480,
AT3G59710, AT3G59940, AT3G59980, AT3G60110, AT3G60200, AT3G60260, AT3G60270, AT3G60320, AT3G60380, AT3G60410, AT3G60730, AT3G60780, AT3G60850, AT3G60897, AT3G60960, AT3G60966, AT3G60980, AT3G61020, AT3G61160, AT3G61180, AT3G61490, AT3G61550, AT3G61660, AT3G61680, AT3G61690,
AT3G61810, AT3G61820, AT3G61870, AT3G61920, AT3G62070, AT3G62160, AT3G62200, AT3G62570, AT3G62590, AT3G62620, AT3G62640, AT3G62710, AT3G62780, AT3G62810, AT3G63020, AT3G63095, AT3G63380, AT3G63390, AT4G00300, AT4G00390, AT4G00530, AT4G00750, AT4G00890, AT4G00893, AT4G00895,
AT4G01040, AT4G01110, AT4G01200, AT4G01328, AT4G01400, AT4G01410, AT4G01460, AT4G01670, AT4G01730, AT4G01865, AT4G01985, AT4G02090, AT4G02100, AT4G02250, AT4G02340, AT4G02360, AT4G02370, AT4G02425, AT4G02655, AT4G02820, AT4G02940, AT4G03100, AT4G03150, AT4G03364, AT4G03460,
AT4G03565, AT4G03600, AT4G03820, AT4G03965, AT4G04925, AT4G04972, AT4G05070, AT4G05090, AT4G05150, AT4G05160, AT4G05260, AT4G05400, AT4G05591, AT4G07825, AT4G07950, AT4G08867, AT4G09160, AT4G09170, AT4G09630, AT4G09670, AT4G09690, AT4G09810, AT4G09840, AT4G10130, AT4G10270,
AT4G10630, AT4G10650, AT4G10750, AT4G10810, AT4G10895, AT4G10925, AT4G10950, AT4G11040, AT4G11100, AT4G11211, AT4G11230, AT4G11270, AT4G11300, AT4G11870, AT4G11950, AT4G12050, AT4G12130, AT4G12240, AT4G12270, AT4G12290, AT4G12450, AT4G12520, AT4G12590, AT4G12790, AT4G12980,
AT4G13000, AT4G13010, AT4G13100, AT4G13120, AT4G13270, AT4G13370, AT4G13550, AT4G13580, AT4G13600, AT4G13720, AT4G13860, AT4G13970, AT4G14100, AT4G14190, AT4G14240, AT4G14270, AT4G14301, AT4G14310, AT4G14450, AT4G14720, AT4G14740, AT4G14820, AT4G14900, AT4G14920, AT4G14970,
AT4G15120, AT4G15160, AT4G15240, AT4G15260, AT4G15460, AT4G15740, AT4G15770, AT4G15820, AT4G16040, AT4G16140, AT4G16190, AT4G16240, AT4G16260, AT4G16380, AT4G16490, AT4G16530, AT4G16563, AT4G16630, AT4G16670, AT4G16750, AT4G16790, AT4G16980, AT4G17070, AT4G17440, AT4G17680,
AT4G17790, AT4G17800, AT4G17810, AT4G17840, AT4G17915, AT4G17920, AT4G17950, AT4G17975, AT4G18380, AT4G18460, AT4G18520, AT4G18570, AT4G18650, AT4G18660, AT4G18670, AT4G18680, AT4G19400, AT4G19410, AT4G19450, AT4G19830, AT4G20040, AT4G20080, AT4G20290, AT4G20310, AT4G20390
